regulation of protein deubiquitination
Homo sapiens, Gene Ontology annotations

Any process that modulates the frequency, rate or extent of protein deubiquitination. Protein deubiquitination is the removal of one or more ubiquitin groups from a protein.

Identifier: GO:0090085
Parent terms: is a regulation of protein modification by small protein conjugation or removal
Regulates: regulates protein deubiquitination
Child terms with annotated genes: negative regulation of protein deubiquitination (4); positive regulation of protein deubiquitination (6); regulation of protein K63-linked deubiquitination (2); regulation of protein K48-linked deubiquitination (3)
Aspect: biological process
Evidence codes: IEA electronic annotation; ISS sequence or structural similarity

Genes annotated directly (1):
- ITCH (itchy E3 ubiquitin protein ligase): involved in, ISS; IEA

Further genes annotated to more specific terms (11):
- DNAJB2 (DnaJ heat shock protein family (Hsp40) member B2)
- FAM170A (family with sequence similarity 170 member A)
- NOP53 (NOP53 ribosome biogenesis factor)
- OTUD4 (OTU deubiquitinase 4)
- PARK7 (Parkinsonism associated deglycase)
- TANK (TRAF family member associated NFKB activator)
- TNIP1 (TNFAIP3 interacting protein 1)
- TRIM21 (tripartite motif containing 21)
- UBXN1 (UBX domain protein 1)
- VCP (valosin containing protein)
- ZC3H12A (zinc finger CCCH-type containing 12A)
